PMC7378255-41598 2020 69096 MOESM4 ESM.xlsx-Human Up-Human Upregulated Genes With P 0 05
Homo sapiens, Enrichr library Rummagene signatures

Study: PMC7378255
Set type: gene sets mined from supplementary tables of open-access papers
Resource: https://rummagene.com/

Labelled up (566):
LPL GMFG SLFN11 DSP ADCY4 GDPD5 SLC12A7 RHOB TXNIP DUSP23 COL4A3 ARL4A IFI44L NRP1 ST6GALNAC3 NT5DC2 VWA2 GPCPD1 RND3 WTIP SQOR PRELP FOXC1 SERPINH1 FOXL1
SLC3A2 MX2 RBMS2 PODN SMAD9 GBP3 IL33R BST2 IFITM1 TIMP3 ANGPT2 FBLN2 DIPK2B PTGR1 LRCH1 ANXA3 WEE1 TAGLN TSC22D1 ZFP36 TNFSF10 RAMP2 HEBP2 AFAP1L1 PKN3
CBX2 ITPRIPL2 ARHGAP6 CNOT11 ATOH8 IGF2BP2 NTN4 WNT4 FHL5 ITGA5 IL18R1 TAPBPL SLFN12L METTL17 TOR1AIP1 NEDD4 SLC16A2 MMP25 ABCG2 SRARP CCDC3 PARP14 GIMAP8 FN1 SMOC2
RBM17 EPAS1 BMP6 HIGD1B KLHL5 ZIC1 ITGA1 NAGS ZC3HAV1L ABCC9 SLC16A1 CNN2 HAX1 KIF26A PGR MYO1B HEYL VASP ID3 RECK MOB2 COX7A1 SLCO4A1 APOLD1 ST8SIA6
STOM SLC1A1 ARHGAP18 IFI27 PPIC ELOVL7 CAVIN1 HSPA12B SOX18 IFI27L2 MLKL CAVIN2 ITPR3 PIK3R3 VAT1 FRMD3 RNF144B MYL12A SLC6A12 SLC2A4 SPARC FOXF1 OTULIN PUSL1 THSD4
HIPK3 PLEKHG1 TPT1 SRGN TMEM51 APCDD1 GPR146 BTG2 TSPAN4 FGR CDYL2 FGD6 TNXB KLF10 SLCO2A1 EPS8 EFCC1 SGPP2 SMCO4 FLI1 GRAP ARHGEF15 SLC39A10 ISYNA1 GJC1
ADGRL4 JAG2 LRP5 CHSY1 BCL6B TBC1D23 ATOSB BLMH FMO3 GIMAP4 NKD1 LTBP2 LAYN DOCK9 DDIT4 RNF152 INKA1 B2M PTEN FLT1 SYDE1 SMIM3 GNS KIAA0040 EHD2
DUSP1 RWDD2B COBLL1 ARHGAP29 IL4R LEF1 B3GNT2 ST6GAL1 ETF1 WBP1L PDCD4 XAF1 SHC2 HMCN1 CLEC3B CTDSP1 SLC38A5 HERPUD1 ESYT2 MSN LEPR SLFN13 TEK CPD STAT6
MX1 TRIM56 MYCT1 CALHM5 ARHGDIB TBC1D4 NET1 WHR1 TLN1 FAM43A CDC26 ACVRL1 PTMA CXCL1 FOXN3 FLT4 NIBAN2 CAV2 DACH1 EMD FAM110D STARD8 GJA4 SLC19A1 TM4SF1
LAMA3 CALCRL ADGRF5 PECAM1 C2CD2 CARD10 TBX2 SLC2A1 NECTIN2 LMO2 HHEX TGIF2 NOS3 PTGDR2 CLEC14A LIMS2 DNAJC1 NRP2 NOD1 ERG AIF1L CEMIP2 PLSCR4 FOSB PLP2
KANK2 CYSLTR2 ENG PARP9 ADGRL2 RPS11 PARP12 SP110 APOL2 NOTCH3 CD93 TGM2 VWF TNS2 MT1X LMCD1 GBP2 NHERF2 IFITM3 CLDN5 CALD1 SELENOS GATA2 SHROOM4 RNASE1
SLC39A13 NR2F2 FGD5 SERPING1 PTPRB BTNL9 CCDC68 ITGA6 SLCO2B1 GNG11 CD59 CCN2 TINAGL1 MANSC1 CRIM1 ZNF217 FZD6 ESAM ITM2A PPP2R5A SLC5A3 TMEM185A NES PPP3CC ELK3
ZIC2 TFPI IFI27L1 N4BP3 ADIPOR2 NFIL3 NLRP1 PIGBOS1 APOL3 FLNB EDNRA MGST2 CAV1 ADH1C COXFA4L2 YBX1 EMP2 NOSTRIN ARHGAP17 TIE1 SOX17 RUNDC3B COL4A2 IL1R1 HEG1
MMRN2 GGT5 ZFP36L1 THBD ZFAND6 LRRC32 UTRN HAPLN3 OR3A1 CYYR1 RELL1 CGNL1 RBM20 SAMD9L TACC1 MFSD2A SELENON FRZB FSTL1 SHE MCL1 FLVCR2 OSMR SNED1 NOTCH1
DLL4 SLFN5 ST6GALNAC1 PODXL DOCK6 AHR SYPL1 STK3 HBP1 CLEC4E KCNS3 SLCO1A2 S1PR3 SLFN12 PDE6D CARD6 CD320 RPGR LAPTM4A TPT1P8 MAP3K20 A2M CFB LAMC1 GPX3
CD34 SLC4A11 ADH1A FOSL2 SVIL GRAPL HYAL2 IGFBP7 ETS1 GIMAP6 PDGFRB DISP1 RASIP1 HBEGF ITPRIP LATS2 INSR NOL11 LOXL2 PTPN14 SLC30A1 MCMBP FOXF2 NHEJ1 GPX7
ARFGEF2 PERP ABLIM1 CFH MAOA CDH5 BCAM PMAIP1 MT2A SEMA3G COPS5 CYTH3 KLF4 ISM1 TNS1 PTBP1 AGFG1 LHFPL6 TRIOBP COL1A2 PRSS23 SSNA1 PCDH18 GALNT15 TNXA
IL13RA1 ADGRA2 CD109 ABCB1 PEAR1 RASSF9 METTL18 PRAG1 IPMK PRX TAMALIN KDR RBMS3 CWC22 F11R PPARGC1B SNTB1 MYL9 UFD1 ADH1B ITGB1 ECSCR POMP DUSP11 APOL4
TMSB10 SYNE2 SEMA3F SAMM50 ST3GAL1 NEDD9 SLC19A3 CNOT8 GIMAP7 TGFBR2 ITIH5 SH2D3C SLC52A3 CFLAR LSR PLAT SLC7A1 GPR85 PLOD1 GPR4 ATP10A FOXQ1 ELK4 H2AC20 ISG15
C2CD4C ZFP1 DEPP1 IQCK ACSL5 MYH9 NID1 MECOM CXCL3 MMRN1 ENDOG APOL1 TMCC3 OMD CTSH LRRC57 UACA HSPG2 PPFIBP1 DNASE1L1 BIRC3 SOX7 DLC1 SLC6A13 FAM111A
LMNA EDN1 SLC7A5 EGFL7 ZMYND19 C1QTNF1 PTTG1IP INTS15 PRDM1 ACVR1 PHLDB2 FZD4 GBP1 CLIC5 IFITM2 SCARB1 TMOD3 CLEC1A PALMD ALPL PTPRG MYL12B FAM89A DCN SGMS1
ARPC1B EBF1 OLFML2A RARS2 CD2AP ZNF670 TRPC3 TBX15 SCUBE2 GEM KLF6 FASTKD4 JCAD LAMC3 BSG TBX3 TAGLN2 RASSF3 COL3A1 A4GALT ZNF366 PAPSS2 LPAR6 RGS5 ROBO4
CXCL2 DEF6 TPM4 ETS2 MTUS1 CSRP2 PROCR AHNAK EMCN NAMPT COLEC12 PRKCH SINHCAF LBH STAT5B BGN
